Gene set: TG(18:0/20:3n6/20:1(11Z))
Species: Homo sapiens
Database: Harmonizome dataset HMDB Metabolites of Enzymes
Link: http://www.hmdb.ca/metabolites/HMDB45162
Set type: metabolite
Association: protein-metabolite associations by manual literature curation
Measurement: association by literature curation

Genes (34):
APOA1, APOA4, APOA5, APOB, APOC3, APOE, CD36, CEL, CES1, CETP, CPT1A, CPT1B, CPT2, DGAT1, DGAT2, LIPA, LIPC, LIPE, LIPF, LIPG, LPL, MGLL, MOGAT1, MOGAT2, MOGAT3,
MTTP, P4HB, PLB1, PNLIP, PNLIPRP1, PNLIPRP2, PNPLA3, PNPLA4, SLC27A1
